chemical compound accumulation: decreased (2'-deoxyribonucleoside triphosphate)
Saccharomyces cerevisiae S288C, Saccharomyces Genome Database phenotype annotations

Parent terms: is a chemical compound accumulation: decreased

Genes whose perturbation gives this phenotype (1):
- GLY1 (threonine aldolase GLY1): null, classical genetics PMID:17606896
